Organism: Rattus norvegicus
Source: Gene Ontology annotations
Aspect: cellular component
Evidence codes: IBA biological aspect of ancestor; IDA direct assay; IEA electronic annotation; ISO sequence orthology

Genes annotated directly (11):
- Ccnh (cyclin H): part of, ISO
- Cdk7 (cyclin-dependent kinase 7): part of, ISO
- Ercc2: part of, IDA PMID:8855220; IEA; ISO
- Ercc3: part of, IDA PMID:8855220; ISO
- Gtf2h1: part of, IEA; IBA; ISO
- Gtf2h2: part of, IEA; ISO
- Gtf2h3: part of, IEA; IBA
- Gtf2h4: part of, IEA
- Gtf2h5: part of, IEA; IBA
- LOC120103497: part of, IEA; IBA
- Mnat1 (MNAT1 component of CDK activating kinase): part of, IEA; ISO

GO term: transcription factor TFIIH core complex
The 7 subunit core of TFIIH that is a part of either the general transcription factor holo-TFIIH or the nucleotide-excision repair factor 3 complex. In S. cerevisiae/humans the complex is composed of: Ssl2/XPB, Tfb1/p62, Tfb2/p52, Ssl1/p44, Tfb4/p34, Tfb5/p8 and Rad3/XPD.
Identifier: GO:0000439
Synonyms: core TFIIH complex; SSL2-core TFIIH complex
Parent terms: is a RNA polymerase II transcription regulator complex
Child terms with annotated genes: core TFIIH complex portion of holo TFIIH complex (3)
